Organism: Arabidopsis thaliana
Source: AGRIS AtRegNet (part 2 of 2)

DAP-seq targets, PMID 27203113, continued:
AT2G37950, RABA4a, CORI3, WSD1, AT2G28920, AT4G07686, AT4G36560, AT5G01210, AT2G07000, WRKY54, AT2G43760, AT4G29650, TPR2, HON5, AT2G43500, AUX1, RLP21, AT1G04650, CLC-B, HON4, AT5G64250, AT3G03070, CCR1, ACHT5, AP3,
AT2G05025, PIP, DJ1B, AT3G13310, AT2G47485, AT3G16330, AT1G28135, AT2G11950, ATG8B, ABCB9, MGL, AT4G31630, AT5G24580, AT2G25770, FRL2, FUC95A, AT3G02430, SERAT2;2, AT5G15140, AT3G59330, ETR1, GSTL1, AT5G47030, AT5G57567, TIN1,
IDD4, AT2G27460, AT5G01595, AT3G44190, YCF37, AFH14, 4CL2, AT5G66053, AT4G07810, ELF5A-1, AT5G60520, AT1G69110, AT1G56030, AT1G73130, STP14, TPPD, NRT1:2, AT4G02300, SBT3.3, BEE2, AT4G06700, AT3G43320, GGH3, AT5G37690, AT2G25780,
EXPA16, PRP4, GolS1, AT2G36030, UGT88A1, AT4G09870, AT5G57123, AT1G11090, PMT5, AT3G07540, AT1G26390, AT3G60965, BASL, SEP2, AT2G40350, AT1G50930, AT5G04730, AT1G12500, AT1G07030, AT1G08890, NIA2, CER1, GLDH, AT4G32295, TTL1,
bZIP3, GRF2, AT1G27060, AT5G28821, AT2G25737, AT2G45040, AT3G27800, AT3G60380, NRT2.4, AT4G19130, NIMIN1, UMAMIT11, cPT6, AT3G46470, AT4G34920, SEP3, AT5G22090, HUA2, AT5G15220, AT5G25490, MYB99, NACA5, AT1G24580, VAP27-1, AT5G52220,
ROPGEF7, AT5G67411, AT2G17050, CRU3, CYP79C2, EDA31, AT1G21320, SPA1, ATS, MAPKKK6, AT3G61690, AT3G02010, AT2G24440, MYB121, LAC13, LPA1, DOF4.5, ARSK1, AT2G47640, AT3G61260, AT2G27229, AT3G11825, TTN5, AT4G18580, AAE14,
AT4G25170, AT2G22880, CHIA, emb1138, AT5G27760, CDS4, AGO2, HMA2, AT3G63450, AT5G65660, AT3G57020, DEP, AT1G05020, AT5G23950, MIR396b, BES1, AT5G09720, AT1G51480, ARD3, FAF3, CRK3, AT5G25530, AT5G61340, AT1G12050, ASY3,
AT5G66810, EDA10, AT1G32172, AT1G14120, AT5G45920, AT3G49370, UGT76B1, AT4G19970, TSC10B, AT3G42472, LIF2, AT3G02120, AT3G12130, TPPH, WRKY75, AT4G12915, CYP86A8, AT2G41870, NAC012, GolS10, CNX3, HSP90.1, MRH6, AT1G03940, PG2,
AT5G36200, AT3G23700, AT2G12730, AT1G64380, AT3G16560, AT5G38050, GGT4, CAD6, ABO3, AT3G02065, AT4G23090, BKI1, CLE42, AT4G16460, AT5G56240, HO4, ATRER1C1, ERF2, CYP83B1, AT4G29905, EMB93, PDH-E1 ALPHA, AT5G67430, AT1G16770, AT3G59580,
ABCG29, SCA3, AT5G41550, PC1, TSF, AT3G07760, LSH9, AT1G63860, AT1G15120, CRK36, ADPG1, KCO1, AT3G10310, PLA-I{beta]2, PSAN, GT2, AT1G50450, AT4G09920, WRKY53, AT5G35690, AT5G54365, AT2G05920, AT1G55525, ZIP6, AtPOT1a,
BLOS2, AT4G39720, SLY2, CSLA02, DIP2, AT4G27660, APG10, AT1G52050, MEF22, PIL2, EMB1968, AT2G18480, AT5G66910, AT5G17960, AT2G10530, AT2G27420, LAC8, AT5G65445, AT1G74140, GPP1, AT1G63290, AT5G35777, AT3G13700, AT4G02450, AT5G18740,
AT2G12470, GSTU21, AT5G45690, AT2G01680, AT5G14390, SQP1, AT5G15500, AT5G23405, AT1G67760, AT2G25970, GLK2, AT5G18850, AS1, FH8, AT4G26950, CSLA11, AT1G37045, AT5G54540, AT3G28040, FASS, AT1G63240, AT5G37490, GMI1, AT4G10940, OBP1,
ACDO1, AT5G47455, AT4G29520, EDA12, AT2G28780, SESA3, MEE18, NAC042, AT1G18120, EDR2, AT3G51670, AT5G64490, AT5G05598, COL4, AT3G27400, AT1G27050, TSO1, AT2G24230, AT3G21390, CPN60A, NF-YA1, AT5G16700, CYP707A1, EXO70H7, AT4G23880,
AT1G51540, CALS1, AT4G24630, AT3G22235, RECQSIM, PER64, EM1, AT3G20680, AT4G31960, 4CL3, AT4G10730, AT3G28310, AT1G52320, AT1G31240, SCL8, YSL1, RANBP1, HB22, AT5G45190, KCS8, SIB1, AT4G37480, AT1G64255, PCK2, HSFA3,
AT1G34010, AT2G12462, TBL9, AT1G65250, AT2G25120, TIL, AIG2L, AT5G37540, AT4G01455, AT5G37560, AT2G37140, MYB15, PCNA1, AT2G13440, AT1G13340, AT5G65320, AT5G18940, CYP96A15, ADAP, AT3G47610, AT5G63680, AT1G13640, SVL1, AT3G29792, AT3G25727,
AT5G47180, AT1G30580, AT5G40460, TPS10, AT5G14470, SUP, PRN, AGL20, CYCD3;1, AT5G22560, MYB43, DCL2, ANK, CXE16, AT1G75490, SHT, PPDK, NADK1, AT1G68360, AT1G43070, AT3G17070, AT5G27460, AT3G28330, AT2G47330, TPS11,
AT2G19210, AT3G30733, AT1G17620, AT5G06470, AT1G07500, AT4G13100, AT3G26260, AT2G23067, PHT1;4, AT3G09010, AT1G56120, PP2-A11, PPa2, AT3G26140, MIR158b, ATS9, HTB11, AT1G27420, STR18, CHX24, AT4G03920, AT4G25835, PI4K GAMMA 7, NF-YC9, AT1G70720,
BGLU17, ESL1, VAMP723, AT5G19110, AT4G34588, GLR1.3, ENDO5, AT1G26680, AT5G43211, LOG5, AT1G47610, KNAT4, AT5G65650, AT3G22968, AT1G16870, SAD2, PEX12, AT1G09730, CRK42, AT2G27180, AT4G02940, AT5G52500, AT5G07610, ATHB-15, AT1G59740,
AT1G33750, PHE1, AT5G17730, HGO, SWEET7, DIN10, EIF3C, AT1G64405, AT3G15357, AT3G27270, AT4G10480, AGT3, XIJ, AT1G80530, AT3G25795, LHT7, PERK11, ARI11, AT5G39730, AT5G46295, AT5G26114, PTAC16, AT1G12810, AT2G32870, AT4G22592,
AT4G24610, AT5G25930, GSL09, WRKY62, WRKY48, AT1G78995, AT1G77932, NAKR3, INDH, FPS2, LAC1, AT5G54980, XCP1, NF-YB11, PG1, AT3G06470, TPS1, AT2G32360, AT1G35930, HCEF1, RR22, AT5G66790, AT4G23540, TBL5, AT3G25610,
AT5G27870, AT1G11230, AT3G51930, AT3G23060, AT3G59270, AT5G35910, ABCI21, AT1G79710, AT4G10810, AT4G30060, AT5G44569, AT5G01070, AT3G23605, AT4G34180, SK16, UBP19, PLP9, AT2G02870, PMDH1, GH3.3, ATSYTF, TBL42, AT3G28420, HB-7, AT2G10540,
MIR168b, DGL, ENT6, AT1G49260, AT1G70380, CHAT, PMEPCRA, AT2G43220, AGT2, SEN1, AT4G33550, AT2G20560, RPA70C, ST2B, AT2G22610, MIR164c, AT2G39445, ARA1, COI1, AT5G39490, AT1G22403, AT5G54148, AT1G04040, CBSX4, AT3G59850,
AT1G27660, AT3G06840, AT1G70030, AT1G11920, PIRL8, AT3G46170, pPLAIIIbeta, AT1G69610, HEXO3, AT3G11280, DEG4, AT2G20250, RHL41, AT3G06310, AT2G02400, RGF8, AT1G08670, AT2G39400, AT4G29640, AGL95, FUT4, AT2G30820, EXGT-A3, MYB30, AT1G44740,
AT2G01410, DREB2C, AT3G26050, AT1G73885, AT3G06220, CRA1, AT2G13580, AT4G20230, AT3G55605, AT5G58400, AT1G01320, AT3G02500, AT2G36780, AT1G06030, AT4G17440, HEME2, DIM1A, AT3G18940, AT1G17410, AT3G02840, AT3G29779, UK/UPRT1, AT1G10150, AT1G77810, TRFL8,
NAC032, RPF3, MEE15, AT1G17500, AT3G20898, AT2G36630, HA3, CTF7, RTFL9, AT2G35075, AT2G46995, AT4G00170, AT3G51750, AT2G44925, AT5G28240, ATBRXL2, AT1G53640, GLTP3, AT2G03740, PSK1, AT1G03700, AT2G13350, AT3G56140, FAP1, AT5G22050,
AT1G30180, CB5-C, AT3G57790, UMAMIT3, AT1G70200, HAI1, AT5G37250, RBCS1A, AT5G06570, AT4G17310, AT4G35980, AT1G67930, FRS3, MYB74, AT1G12451, AGO5, AT2G18190, AT5G18800, PID, AT1G19030, AT3G60860, AT5G49990, CBR, AT4G24130, AT2G30310,
AT4G14060, AT5G17750, CYP735A1, ZF2, LSD1, EXT3, AT1G11220, AT3G11800, AT3G62780, CRH1, AT5G58800, AT5G22390, AT4G27450, E13L3, AT3G10912, PAP8, AT1G66553, AT1G49840, AT3G23190, AT1G07480, AT1G68180, AT1G22330, AT1G48700, AT1G19960, AT1G61970,
AT4G37682, ERF13, AT5G04310, STV1, AGF2, TCP4, AT1G52000, AT2G25430, AT4G00124, AT1G66190, AT3G06870, AT1G14518, RKL1, AT4G22440, AT1G13609, MAP70-2, AT4G39020, AT3G53400, AT1G30282, AT5G03000, MRL1, AT2G26920, AT5G42250, AT5G21280, NRPE7,
PTAC12, RTL3, AT3G25130, AT5G27920, AT4G17280, AT5G18140, ADR1-L3, AT1G36225, AT4G04315, AT5G51500, PRA7, AGO4, THIC, TERT, AT2G46170, AT5G27880, AT1G30930, AT3G53940, LON4, CYP96A10, RVE1, SAH7, GIP1, AT4G16745, SETH1,
MAPKKK18, AT2G14520, PSD3, UBC16, WIN1, AT5G55560, AT3G18060, AT4G35670, SAR3, PHO1;H1, AT2G37610, AT5G17440, AT1G68500, AT3G27360, AT1G13930, CCD1, AT2G44300, AT3G60150, PGP10, AT2G04852, AT3G54790, AT1G22600, AT4G24110, AT3G49970, AT1G77960,
AT5G48830, AT1G18773, AT3G57540, DEK1, HSD5, CYP81F2, COR27, EMB269, DSPTP1, NIMIN-2, ASPGB1, AT4G08330, AT3G61960, XPB2, AT1G31310, AT3G02700, CYP94B3, CEJ1, PNC2, GTL1, TOM20-4, KCS3, AT2G01640, AT5G26160, UNE11,
AT2G41160, SUO, AT3G01850, NAC046, AT3G20640, AT5G10340, UGT73D1, AT4G33905, ATPMEPCRC, ATG8E, AT3G22700, SAG29, DOGT1, BETA-VPE, AT4G19550, CLE44, PEN2, AT3G49200, MIR395e, AT3G01310, AT5G42570, CYP86A7, AT2G04150, PPC1, AT3G09540,
AT4G03010, AT2G29260, Y14, AT1G15560, AT3G09730, AT5G64030, CYCA1;1, AT5G15000, KELP, ATTPPA, AT3G20820, AT1G05660, SRF4, AT4G18000, AT5G02520, AGP27, ATAF1, AT2G13272, RHD4, AT5G64100, AT1G09660, AT3G16280, AT3G01170, MEE34, AT3G51120,
TOC132, AT2G35840, RDR1, AT1G11800, NAC061, DPA4, AT1G02810, AT5G53750, MIR416, AT1G64530, NFU1, AT2G29780, SDG29, AT2G21480, MIR839, ANTR2, AT2G07360, ATPMEPCRD, AlaAT1, AT5G58680, AT3G11560, CHX21, AT3G46375, AT2G34355, AT3G29230,
AT2G30840, eIF4E3, FBS1, AT2G41020, FLP1, GEA6, AT5G15120, AT1G27285, AT4G04245, NUA, AT2G03300, AT5G61997, AT2G19806, UGT71B5, TAS1B, LUP5, AT1G48090, AT3G56870, AT1G04800, AT5G51560, CPL5, MC9, AT1G35840, AT1G18270, VEL1,
cPT5, AT2G44410, UMAMIT29, AT4G17900, AT4G02830, ACA8, AT2G31940, CYP71B3, NRPD1A, AT3G11110, AT3G13610, QRT2, RAB1C, AT4G09745, AT2G33630, AT3G12430, AT5G03310, OFP6, RALFL32, HYR1, AT1G78910, ZIP5, SPL8, SESA2, AT2G26500,
PIP5K6, RHD6, AT5G39350, AT5G64550, NAC076, DHDPS1, SIP1, ERF12, PLAT2, KAT2, IBM1, AT1G54920, AT5G42280, NPG1, AT1G06148, LBD21, AT3G57970, PUM21, AT3G46420, CAT2, AT1G53930, LURP1, OTP85, RHA1B, AT5G28545,
AT2G25052, TCP5, AT1G11120, AT1G56210, BHLH101, CHR4, AT2G30766, DOF4.7, SPPL2, AT1G26200, AT4G38480, AT3G29153, AT1G79420, LSU2, ABI3, AT1G08900, AT1G04700, SRF2, ABCI14, LBD20, ERF10, AT1G72800, SCPL45, GTA2, AT1G76800,
AT3G46490, MYB111, AT4G40000, AT2G06500, AT3G51350, OFP10, NIP2, AHL22, AT5G09560, AT1G70640, UCH1, AT1G05340, CID8, AT5G38570, CYP78A9, AT3G06750, CIB22, AT3G60670, AT5G02690, AT2G42150, THH1, SYP122, LBD16, AT2G43480, PSI-P,
AtPOT1b, LSU3, AT5G55045, AT1G33760, TRM34, AT4G08210, AT2G02830, NUDX23, AT1G73875, AT1G78110, ATG3, AT5G64970, AGO1, AT4G13010, AT1G02391, AT1G09421, SPS1, AT5G23400, FAD3, AT1G06070, AT1G67450, AT3G61820, AT5G49950, AT5G24940, AT1G13470,
LHCB2.3, AT3G14205, GH9A1, AT3G15870, MRPL11, LHB1B1, AT4G13530, ALDH2C4, WRKY70, PBA1, CKL13, CSLC6, MIR158a, AT4G03600, AT5G54860, AT5G03990, AT1G74330, AT1G64572, PAE2, AT4G20250, OPR3, AT4G26542, IMP4, UCP5, IDD12,
AT3G28790, AT2G47710, AT3G52360, MLP165, scpl20, F8H, ASL5, AT3G17350, ATS3, ATLP-1, AT3G05980, KRP6, CBF2, VLN1, DAR2, SIB2, AT5G03350, AT3G18770, AT5G05250, AT2G20100, AT5G64980, AT2G38010, AT5G52960, NST1, AT3G13270,
AT1G76600, AT3G23245, AT1G62070, JKD, AT3G01190, AT3G60490, OSM34, AT2G04395, AT4G03540, AT5G04270, LCR66, DEG12, AT4G15620, AT5G44410, AT1G03140, APX1, ACA2, AT1G53660, AT1G66480, AT3G43146, AT5G64650, AT4G35430, AT5G58100, AT2G38646, EC1.3,
AT5G54520, AT4G00870, AT2G23790, AT5G06520, PDLP4, MUR1, AT1G26773, XIP1, AT4G36010, AT4G29100, UMAMIT19, ZIP2, PIN6, AT3G24180, ABC4, AGO3, AT1G54700, STY17, MCT1, CRK2, FZL, AT5G43870, HSP17.6II, AT4G38280, LYK4,
CYCD3;3, AT2G36145, PP2-A13, AT4G32440, AT3G17100, AT3G58670, TES, IQD25, AT5G07970, AT4G26980, AT1G71980, AT3G59020, AT2G17670, AT5G26810, AUG5, AT1G27921, AT4G34480, AT1G69910, FRO8, AT3G53402, AT2G22530, AT2G14455, AT5G06610, BPM1, AT3G46960,
GSTU19, AT3G33109, AT2G20360, NERD, CDF2, MUG6, AT2G21960, BMY2, AT2G04740, AT1G55380, SMC2, APR1, AT3G54400, AT5G63087, MYB61, SSI2, AT3G33169, AT1G22767, CSR1, TOZ, MS5, SOB3, WOX11, BRI1, AT2G29770,
AT5G17760, AT1G53025, ERF8, AT4G22800, AT1G07920, MIR419, OPT9, NSP1, AT1G68850, AT3G61280, CNX7, AP2, AT3G45180, OFP7, UGT73B5, MYB73, BXL2, AT5G22450, ACR12, AT4G38810, AT3G53850, VIT1, PKR2, MGT4, AT3G50651,
AT3G51000, AT3G05260, AT5G32440, AT4G32760, AT1G63295, ZFP6, AT3G31403, AT1G14950, AT3G45638, ATL63, AT2G02620, AT1G12340, MMP, ALMT9, AT1G20970, AT3G27886, SWEETIE, AT3G59765, AT2G42760, MS2, AT1G64035, AT5G38290, RLP7, AT5G11990, AT1G72090,
HB25, AT4G11350, AT1G03743, AT2G36261, GLR2.2, AT3G26240, WOX12, CYP71A20, AT5G23180, SUVH7, AT3G05640, TAS1A, AT5G06750, CRK5, GRXS13, APS1, AT1G40104, AT2G28200, AT3G62422, GMII, AT4G21926, GS1, MYB45, AT4G33040, AT1G48080,
AT1G26130, JAL31, ERF15, CAF1, CBF4, ABCB28, AT5G42510, UMAMIT32, AT4G20080, AT4G29260, LUP1, GBF2, AT4G14620, LpxB, WOX13, AT5G61820, AT4G30993, MOM, AT2G40400, AT1G02540, AT2G05760, AT1G41860, AT2G24420, AT1G30170, IQD1,
ABCG35, CYP706A4, AT1G69570, GATA10, ABCB3, AT3G56275, AT3G06340, AT1G15670, AT5G54910, AT1G35181, U60.1F, AT5G48900, AT4G12050, AT5G37980, ECT6, AT1G03270, AT4G32380, XTH9, AT1G47970, AT1G76360, AT2G14760, AT3G48390, RUP1, AT5G24210, AT1G72820,
AT5G03370, KUP6, AT2G21235, FKF1, AT5G46980, CCoAOMT1, AT2G41710, AT5G09800, HAC2, MYB3R-3, AT3G61840, AT2G16670, ZYP1b, LTA3, GGPS4, AMY3, RGL1, XF1, AG, TTL, AT1G65845, AT1G26890, AT3G63233, WRKY47, HIPL2,
MYB105, AT4G16430, IDD11, NTL8, AT1G54955, RPL27, ZIP10, NHX2, SGB1, AT2G39430, MLP328, CYP714A1, BR6OX2, AT3G25725, AT1G60990, AT1G09920, AT1G50970, AT5G46595, APR3, AT2G10260, RD28, AT1G30940, UGT76C2, AT1G05785, AT4G17975,
AT4G06549, AT4G08555, PDLP6, CYP714A2, AT5G22150, MYB12, AT1G33420, BRXL4, AT3G42174, AT5G01030, CNGC3, AT1G77640, AT3G59540, AT3G13223, AT1G67820, AT5G41890, AT4G18820, ABS2, AT3G14840, CIPK16, AT5G11930, scpl29, APG8A, AT1G77280, AUF1,
SEC22, AT5G13250, AT5G64552, PRS, AT3G50850, MIOX1, BGLU44, MAPKKK17, CYP71A16, AT3G10910, AT1G34040, AtS40-3, GNC, AT3G48400, AT5G65340, FAF4, AAP7, AT3G30160, AT1G54095, LCR54, AT1G09750, AT2G17930, AT5G49680, PRA8, ABCC3,
GRP3S, AT4G26255, AT5G37550, CYCJ18, AT4G15955, AT1G11040, AT4G06708, AT3G10510, CPFTSY, AT4G12830, NEK6, SPL4, ESR1, AT5G49690, MIR406, AT2G31740, RSL4, AT2G34510, RAB28, AT2G18520, AT4G15270, AT5G03285, AT3G08570, AT2G47680, AT4G34930,
EMB2771, AT4G00610, GILP, AT5G25320, ATATH8, CLE8, HOG1, AT5G18840, NAKR1, AT1G06470, AT1G77682, PRR3, AT5G38195, AT4G04426, PUM20, PIP5K2, AT1G35890, ERF4, AT1G43820, AT4G10414, AT3G61035, AT4G10070, GAPA-2, AT4G37420, HMGS,
PSY1, MTO3, AT4G21890, AT3G01570, AT5G57625, AT1G78410, LHT2, AT1G03440, AT3G04820, AT1G01250, AT1G74460, GSL1, PRL, AT5G28675, NTT, AT1G57835, DWA3, AT5G67350, AT1G78230, AT3G02340, AT4G28815, AT1G35320, AT4G16870, TAR1, AT1G22730,
AT2G07703, ATB' BETA, AT5G06220, XTH33, ORG1, AT4G28290, AT1G14300, AT1G79160, AtIPCS1, AT4G16500, AT1G35220, AT4G00905, AT1G09980, SRS7, AT5G46630, AT4G16640, AT1G75740, CHX27, ZIP3, AT4G04293, AT5G14980, RLK, GDU3, CYP78A8, AT2G41342,
AT3G50370, IQD22, BRG3, bZIP52, AT5G55950, AT5G16340, AT5G43020, STY8, AT5G67220, CYP81D11, AT1G17360, AT2G15695, MIOX2, BZIP61, SKIP5, TUB5, AT5G66780, AT2G39210, AT1G23074, AT1G25400, PAP19, AT5G02025, AT5G19257, AT5G17070, AT3G57830,
AT1G16515, SNRK2.9, AT4G09012, AT1G06860, AT1G67340, AT1G15890, AGP5, AT3G03400, FOLB2, AT1G38140, AT1G28310, AT5G51530, RLK902, AT2G43890, AT5G44375, AT1G75590, AT3G52060, AT4G26310, GSTU11, FT, PIN5, AT1G67510, AT1G54905, AT5G56690, CPK5,
AT5G14120, NAC085, EDA16, AT5G62620, AT5G51370, AT3G48480, DiT1, SCRL3, AT2G18570, CP33, AT4G39050, AT1G30280, AT2G36940, AT5G07260, AT1G26665, BRX-LIKE3, PATL1, AT4G28170, PYE, AT5G14370, AT3G12880, AT4G05360, AT3G33058, AT5G05550, AT2G46300,
AT2G10802, RH1, TPK4, AT1G44050, AT2G44210, AT2G12646, MEE3, AT2G42750, RHM1, AT4G04580, AT3G26539, MYB70, AT2G36300, AT1G30473, AT4G09150, AT3G14830, NF-YB2, AT2G07811, PUP10, AT1G04000, ORP1C, AT4G32800, AT2G39790, AT1G36200, AT1G05040,
LAC10, AT5G23640, AT5G19390, AT4G39140, CIPK12, CYP97A3, AT4G24050, ABCB19, RCI3, PHT1;2, AAE5, AT2G16955, AT4G14500, LRL2, AT4G15260, AT2G16405, DFL1, AT1G29660, TAF14, EXPA1, BRU6, AT5G43540, AT1G65920, NAC004, ESC,
AT2G33690, AT1G45063, AT2G04900, AT3G05905, AT2G18876, UBC32, AT1G32780, c-NAD-MDH1, AT3G28370, UMAMIT28, AT5G53850, BGLU16, AT1G69680, AT1G18210, AT3G19920, FMO, AT1G42620, UMAMIT35, DAR7, AT4G24140, AT5G49440, AT3G18291, AT1G29640, TBL22, CDL1,
PSAE-1, MIR159a, AT4G13970, AT4G28940, AT2G16760, AT3G01329, NQR, AT3G52765, AT5G47225, AT3G11325, AT1G32910, CS26, CLE27, PEL3, GPX6, ARAD1, PP2-A1

Transcription factor: TGA7 (AT1G77920)
